Organism: Sus scrofa
Source: miEAA, miRBase Seed family mature

microRNAs (1):
ssc-miR-1307

microRNA set: CUCGGCG
